Organism: Gallus gallus
Source: Gene Ontology annotations
Aspect: biological process
Evidence codes: IBA biological aspect of ancestor; IEA electronic annotation

Genes annotated directly (5):
- DGKB: involved in, IBA
- DGKE: involved in, IEA
- DGKI: involved in, IBA
- DGKK: involved in, IBA
- DGKQ: involved in, IEA

Genes annotated directly: involved in, IBA; IEA (6):
- DGKZ
- DGAT2
- DGKH
- DGKA
- DGKG
- DGKD

Further genes annotated to more specific terms (5):
DAGLA, AADAC, MOGAT1, DAGLB, PLCE1

GO term: diacylglycerol metabolic process
The chemical reactions and pathways involving diacylglycerol, a glyceride in which any two of the R groups (positions not specified) are acyl groups while the remaining R group can be either H or an alkyl group.
Identifier: GO:0046339
Synonyms: diacylglycerol metabolism; diglyceride metabolism
Parent terms: is a acylglycerol metabolic process
Child terms with annotated genes: diacylglycerol biosynthetic process (3); diacylglycerol catabolic process (4)
